Follicular neoplasm
Homo sapiens, Enrichr library DisGeNET

Set type: genes associated with a disease
Resource: https://www.disgenet.org

Genes (34):
- ARG2 (arginase 2)
- BCL10 (BCL10 immune signaling adaptor)
- BCL2 (BCL2 apoptosis regulator)
- BCL2L1 (BCL2 like 1)
- BRAF (B-Raf proto-oncogene, serine/threonine kinase)
- BUB1B (BUB1 mitotic checkpoint serine/threonine kinase B)
- CALCA (calcitonin related polypeptide alpha)
- CCDC6 (coiled-coil domain containing 6)
- CDK6 (cyclin dependent kinase 6)
- CDKN2A (cyclin dependent kinase inhibitor 2A)
- CPAP (centrosome assembly and centriole elongation protein)
- DDIT3 (DNA damage inducible transcript 3)
- F9 (coagulation factor IX)
- FBLIM1 (filamin binding LIM protein 1)
- GOPC (golgi associated PDZ and coiled-coil motif containing)
- HMGA2 (high mobility group AT-hook 2)
- HRAS (HRas proto-oncogene, GTPase)
- MCL1 (MCL1 apoptosis regulator, BCL2 family member)
- MIR191 (microRNA 191)
- NRAS (NRAS proto-oncogene, GTPase)
- PAX8 (paired box 8)
- PCNA (proliferating cell nuclear antigen)
- PPARG (peroxisome proliferator activated receptor gamma)
- PRDX1 (peroxiredoxin 1)
- PRDX6 (peroxiredoxin 6)
- PTCH1 (patched 1)
- PTEN (phosphatase and tensin homolog)
- RET (ret proto-oncogene)
- SERINC5 (serine incorporator 5)
- TAS2R38 (taste 2 receptor member 38)
- TERT (telomerase reverse transcriptase)
- TIE1 (tyrosine kinase with immunoglobulin like and EGF like domains 1)
- TP53 (tumor protein p53)
- TPO (thyroid peroxidase)
